ATM (ATM serine/threonine kinase)
Homo sapiens, KEA3, NetworKIN library

Content: substrates predicted by NetworKIN

Predicted substrates (475):
AATF, ABL2, ABRAXAS1, ADAR, ADRB2, AHR, AIRE, AKT3, ALK, ALMS1, ALYREF, AP2M1, APBA1, APC, APLF, AR, ARFGEF1, ARID1A, ARID4A, ASPM, ATAD2, ATAD5, ATF2, ATF7, ATM,
ATRIP, ATRX, AURKA, BANF1, BARD1, BAZ1A, BAZ1B, BCL10, BCL2, BCR, BHLHE41, BID, BIN1, BLM, BNIP3L, BRAF, BRCA1, BRCA2, BTK, BUB1, BUB1B, CABIN1, CABLES1, CABLES2, CALD1,
CAPRIN2, CASP6, CASP8, CBX3, CCAR1, CCNB2, CCNC, CCND1, CCNE1, CD19, CD44, CDC20, CDC25A, CDC25B, CDC25C, CDC26, CDC5L, CDCA5, CDH2, CDK13, CDK5RAP2, CDK6, CDK7, CDKN1B, CEBPZ,
CENPC, CENPE, CENPT, CEP164, CFTR, CHAF1A, CHAF1B, CHD4, CHEK1, CHGB, CHUK, CLASP1, CLIP1, CLK3, CLNS1A, CLP1, CLSPN, CNOT12, COP1, COPS3, CPSF1, CREB1, CREBBP, CSNK1D, CSNK1E,
CSTF2, CTBP1, CTNNA1, CTNNB1, CTNND2, CUX1, CYP3A4, DBF4, DCLRE1B, DCLRE1C, DCUN1D1, DES, DFFA, DHX9, DLGAP5, DNAJA3, DOCK11, DOK1, DSE, DTL, DYNC1I2, E2F1, EDAR, EDC3, EEF2K,
EFTUD2, EGLN2, EIF2S1, EIF3A, EIF3C, EIF4B, EIF4EBP1, EIF5B, ELL, ENAH, EPB41L1, EPHA7, EPHB3, EPHB4, EPRS1, EPS15, ERC1, ERCC6, ERCC6L, ERN1, ESCO1, ETHE1, EVPL, EXO1, EXT1,
EYA3, FANCA, FANCC, FANCD2, FANCI, FBXW7, FOXO1, FOXO4, FUS, GAB2, GAPDH, GGA1, GGA3, GOLGA2, GPRC5A, GSK3A, GTF2F1, GTF2F2, GTF2H5, H1-0, H2AX, HASPIN, HGS, HMGA2, HNF1A,
HNF4A, HNRNPA1, HNRNPA2B1, HNRNPF, HPCA, HSP90AA1, HSPA4, HSPA8, HSPA9, HUWE1, IKBKB, IKBKG, INCENP, INPP5F, INTS2, IRF3, IRS2, ITGB2, JUN, JUND, KAT6A, KAT7, KIF11, KIF14, KIF22,
KIF2C, KIF4A, KLF5, KNL1, KPNA2, KRT14, KRT8, L1CAM, LDLRAP1, LIG1, LIG4, LIMK1, LIN54, LMNA, LSP1, LTBP2, MACROH2A1, MACROH2A2, MAD1L1, MAGED2, MAP1B, MAP2, MAP3K19, MAP3K20, MAP3K7,
MAPK14, MAPRE1, MBP, MC4R, MCM2, MCM4, MCM6, MCM7, MDC1, MDM4, MECOM, MED1, MED17, MELK, MEN1, MKI67, MME, MN1, MRE11, MSH2, MSH3, MSH6, MTDH, NARS1, NBN,
NCBP2, NCOA1, NCOA2, NCOR1, NDC80, NDRG1, NFKB2, NINL, NIPBL, NKX3-1, NQO2, NSL1, NSMCE3, NSMCE4A, NUFIP2, NUP107, NUP153, NUP214, NUSAP1, ORC6, PA2G4, PABPN1, PALB2, PARK7, PARP1,
PER1, PEX1, PHB1, PHIP, PIK3R1, PIK3R4, PIN1, PLEC, PLK1, PMS2, PNPT1, POLE, POLL, POLR2I, PPIG, PPP1CB, PPP1R1B, PPP1R7, PPP2R5A, PRKAG2, PRKAR1A, PRKAR1B, PRKCD, PRKCE, PRKD1,
PRKDC, PRPF8, PRUNE1, PSMC1, PSMC3IP, PSMD9, PTGER4, PTGES3, PTH1R, PTPN12, PURA, PXN, RACGAP1, RAD17, RAD18, RAD21, RAD23A, RAD50, RAD51, RAD51AP1, RAD52, RAD9A, RAF1, RAG2, RANBP2,
RASSF1, RBBP5, RBBP6, RBBP8, RBM14, RCC2, REV3L, RFC3, RFX5, RHOB, RIN1, RIPK1, RIPK2, RNF20, ROCK2, ROR2, RPA1, RPA2, RPAP3, RPS6, RPS6KA5, RPS6KB2, RPTOR, RRAD, RUVBL2,
SAE1, SAFB, SARS1, SART3, SCYL2, SETD2, SF3A1, SF3B1, SF3B2, SF3B5, SFN, SGO2, SH3GL2, SH3KBP1, SIAH1, SIK2, SLC22A1, SLC2A1, SLC5A5, SMARCA2, SMARCB1, SMARCC1, SMC1A, SMC3, SMG1,
SNAI1, SNRNP70, SOS1, SP1, SPAG5, SPAG9, SPEN, SQSTM1, SRC, SRCAP, SRF, SRRM1, SRSF11, SRSF2, SRSF4, SRSF6, SRSF7, SRSF9, SSBP1, SSRP1, STARD13, STAT3, STK11, STK3, STUB1,
SUB1, SYN1, SYNM, TAF11, TAF1C, TANK, TAOK1, TAOK2, TAOK3, TBL1XR1, TCF20, TDP1, TERF1, TERF2, TERF2IP, THOC5, THRAP3, TIGAR, TIMELESS, TINF2, TIPIN, TLR4, TOP1, TOP2A, TOPBP1,
TOPORS, TP53, TP53BP1, TP63, TPR, TPX2, TRIM24, TRIM28, TSC1, TSC2, TSSK4, TUBA4A, TUBB2A, U2AF1, U2AF2, UBA1, UBA2, UBE2T, UBE3A, UBE4B, UBR5, UBTF, UIMC1, USP1, USP28,
USP34, USP36, VCP, VHL, VIM, VRK1, VRK2, VTN, WRAP53, WRN, XPA, XPC, XPO1, XRCC1, XRCC2, XRCC3, YTHDC1, YWHAZ, ZBTB40, ZFHX3, ZHX1, ZHX2, ZMYM3, ZNF148, ZNRF2
